Organism: Arabidopsis thaliana
Source: Gene Ontology annotations
Aspect: biological process
Evidence codes: IBA biological aspect of ancestor; IMP mutant phenotype

Genes annotated directly (1):
- WVD2 (TPX2 (targeting protein for Xklp2) protein family): acts upstream of or within, IMP PMID:12586874

Genes annotated directly: involved in, IBA (12):
ARAC1, ARAC5, ARAC9, AT5G15680, RAC10, RAC2, RAC3, RAC6, ROP1, ROP10, ROP2, ROP9

Further genes annotated to more specific terms (11):
- TRM6 (serine-rich adhesin for platelets-like protein)
- PUX3 (UBA/UBX domain protein)
- AT3G21660 (UBX domain-containing protein)
- PUX5 (serine/threonine protein phosphatase 2A 55 kDa regulatory subunit B prime gamma)
- PAS1 (FKBP-type peptidyl-prolyl cis-trans isomerase family protein)
- PUX4 (plant UBX domain containing protein 4)
- WRKY2 (WRKY DNA-binding protein 2)
- TRM8 (GPI-anchored adhesin-like protein)
- TRM7 (GPI-anchored adhesin-like protein)
- WOX8 (WUSCHEL related homeobox 8)
- MOR1 (ARM repeat superfamily protein)

GO term: establishment or maintenance of cell polarity
Any cellular process that results in the specification, formation or maintenance of anisotropic intracellular organization or cell growth patterns.
Identifier: GO:0007163
Parent terms: is a cellular process
Child terms with annotated genes: establishment of cell polarity (10); establishment or maintenance of cytoskeleton polarity (1)
